Transcription factor: TERF1 (telomeric repeat binding factor 1)
Species: Homo sapiens
Database: ChEA3 tissue library, ovary
Content: genes co-expressed with the factor in samples of this tissue

Co-expressed genes (300):
ZNF280C, KIF20B, RAD50, CENPF, CKAP2, RP4-777O23.3, CENPE, CEP170, RP11-15J10.1, BMS1P12, RANBP2, MIS18BP1, SMC4, ATRX, HSPH1, LRRCC1, TRAJ22, UACA, RB1, KIF2A, BRCA2, LIM2, MND1, SMC3, OR7A10,
TOP2B, RP11-578C11.2, RP11-955H22.2, SGO1, CEP83, TRBV25OR9-2, MTBP, TPR, AC244489.1, KRTAP15-1, SCLT1, GOLGA4, ZNF92, CPAP, CCDC18, COPB1, KIF18A, OR4P1P, GTF2H2C_2, ASPM, OR8G2P, PIBF1, TRAJ12, RP13-228J13.5, NUP107,
ZFC3H1, CSE1L, RP11-483E23.9, RP11-107C16.2, CHD1, PLCB4, MTDH, HMGN5, RAP1A, SKA3, LIN9, RP11-564D11.3, TRDJ3, RP11-170L3.6, RESP18, GU182355.5, LEO1, F8A1, OR4C45, CEP152, TRAJ56, TRAV11, TRAV7, DEFT1P, TRAV12-1,
ATG3, TRDJ2, RP11-756A22.7, RP4-613B23.5, OR8K5, BSPH1, FBXO5, RP11-432B6.3, AHCTF1, SMC2, RP11-241F15.1, CELA1, PDE6H, TOP2A, BOD1L1, ROCK1, CYP2A13, PPID, NUF2, KIF14, QSER1, RP4-576H24.2, PARPBP, RP1-152L7.9, OR4A13P,
OR4C48P, TRAJ59, KNL1, HMMR, PANX3, TOM1L1, NUP58, IFNA17, GGH, CA5AP1, TRAJ20, RP11-508N22.11, U2SURP, ANLN, HNRNPA3P14, GS1-388B5.3, PBX3, IL1RAPL1, WASF4P, TRPC6P1, TRBV21OR9-2, PHF6, PRRC2C, CTD-2021K4.1, SLMAP,
OR6C65, PROSER1, RP11-452N17.1, JMJD1C, C1QL3, STIL, CEBPZ, ZNF519P3, KTN1, OR10G9, OR7E160P, OR4K14, OR6X1, FANCM, ITGB1P1, CCDC144BP, CCDC88A, ESCO2, TRAJ6, TRMT13, DZIP3, NEMF, CFTRP2, RP11-812E19.5, MAP7D3,
FRA10AC1, EIF5A2, HTATSF1, PAPOLA, ATAD2, YAE1, TRAJ26, RP11-454P7.1, CFTRP1, BORA, OR2U1P, KIR2DL3, CEP295, CCDC66, RPL9P8, GK2, OR8G3, DRD3, IGHV1OR16-3, DCDC2C, DIS3, KRTAP29-1, DEFB122, OR4F6, CLSPN,
CDX4, ZNF859P, MTCYBP3, RBM26, PSIP1, TGS1, ROCK2, CEP290, OR8H2, B4GALT6, OR5H6, CEP135, WDHD1, ZNF804A, THOC2, ANKRD26, SMARCAD1, DNAJC2, SNTG2, SIGLEC28P, CHEK2P4, RP11-467L19.6, FBXO30, SRFBP1, NIN,
NPVF, ARL13B, CT476828.11, CT476828.22, ST13, AC005488.11, RPL7, SNX4, DEFB117, SASS6, TRGJP1, PTPN12, NOL8, USP45, OFD1P17, AC008834.2, IGHV3OR16-11, SSX8P, RP11-77K12.1, FBXO16, IQCF1, C7orf33, GPR33, SUPT20H, EDDM3B,
AC006539.6, CNTD1, OR7E129P, EIF5B, RP11-290L1.7, XXBAC-BPG299F13.16, PHF3, CCDC82, CFTRP3, ZEB1, OBI1, OR10G2, COLEC10, VWA8P1, POM121L2, RP11-495P10.10, TRAJ45, OCLM, NANOGP8, DCBLD2, STAU2, IFNA21, OR8K3, OR51J1, KIF15,
OR1F2P, EXD1, C5orf47, KRTAP19-4, RP11-252P18.1, TRAV41, PDS5B, SPRY4, SUZ12, CEP57L1P1, AC018892.8, ZNF138, IL17F, OTUD4, VAMP7, SPMIP4, RP11-536C10.13, LINC00328-2P, OR51Q1, FNDC8, OR4C12, XKR3, TRAV8-7, NCAPG, NF1P9,
ANKRD12, OR4C4P, MYBL1, XRCC4, CPSF3, NAF1, LSM12P1, DEFB127, TAS1R2, VN1R10P, OR6C68, SNX2, KIR2DL5B, EIF3A, TRAV35, SLAMF9, RIOX2, IGHV3-36, AC009237.13, RP11-293F5.8, SLTM, CEP55, ARID4A, KIF3A, AC009237.10
